clathrin-dependent extracellular exosome endocytosis
Mus musculus, Gene Ontology annotations

The clathrin-mediated endocytosis of an extracellular exosome.

Identifier: GO:1990771
Synonyms: clathrin-mediated extracellular exosome endocytosis; exosome related
Parent terms: is a establishment of vesicle localization; is a clathrin-dependent endocytosis
Aspect: biological process
Evidence codes: ISO sequence orthology

Genes annotated directly (1):
- Itga4 (integrin alpha 4): involved in, ISO
